Organism: Homo sapiens
Source: Enrichr library Rummagene kinases
Set type: gene sets mined from supplementary tables of open-access papers
Resource: https://rummagene.com/

Genes (30):
- KRT71 (keratin 71)
- ANKRD1 (ankyrin repeat domain 1)
- KRT6B (keratin 6B)
- CCL4L1 (C-C motif chemokine ligand 4 like 1)
- MSTN (myostatin)
- FBP1 (fructose-bisphosphatase 1)
- PPP1R3C (protein phosphatase 1 regulatory subunit 3C)
- LIN7A (lin-7 cell polarity scaffold A)
- FOSB (FosB proto-oncogene, AP-1 transcription factor subunit)
- KRT6C (keratin 6C)
- PRR9 (proline rich 9)
- MYLK4 (myosin light chain kinase family member 4)
- KRT6A (keratin 6A)
- FOS (Fos proto-oncogene, AP-1 transcription factor subunit)
- KLHL36 (kelch like family member 36)
- CCL4 (C-C motif chemokine ligand 4)
- KRT25 (keratin 25)
- MKNK1 (MAPK interacting serine/threonine kinase 1)
- FCGR1A (Fc gamma receptor Ia)
- CCL2 (C-C motif chemokine ligand 2)
- FCGR1BP (Fc gamma receptor Ib, pseudogene)
- CKMT2 (creatine kinase, mitochondrial 2)
- KRT27 (keratin 27)
- KLK6 (kallikrein related peptidase 6)
- CHRNG (cholinergic receptor nicotinic gamma subunit)
- CCL4L2 (C-C motif chemokine ligand 4 like 2)
- HSPB7 (heat shock protein family B (small) member 7)
- NET1 (neuroepithelial cell transforming 1)
- MYH3 (myosin heavy chain 3)
- S100A9 (S100 calcium binding protein A9)

Gene list: PMC9406351-cimb-44-00254.nxml--IR Dose INSR
Study: PMC9406351
